Organism: Homo sapiens
Source: DisGeNET, all sources
Class: Disease or Syndrome

Score 0.1 to 0.3 (2):
TIMP1, BTG2

Score below 0.1, mostly text-mined (33):
EPO HMGB1 S100B SIRT1 ANGPT1 CD38 EDN1 GFAP HGF HSPA4 IL6 IL10 KCNK2 PAEP PIK3CA PIK3CB PIK3CD PIK3CG PIK3R1 PPP3R1 PREP S100A1 SOD1 TNFAIP2 TRPC5
TRIM13 PTPN22 MIRLET7A1 MIR186 MIR204 MIR221 MIR372 MIR448

Disease: Spinal Cord Ischemia
UMLS: C0752130
